Relations of Homo sapiens HOMER2 in MSigDB transcription factor motif sets, through Pathway Commons

HOMER2 has its expression controlled by FOXA1; FOXO4; JUN; LEF1; MAZ; STAT5B.